Transcription factor: ZNF17 (zinc finger protein 17)
Species: Homo sapiens
Database: ChEA3 tissue library, urinary
Content: genes co-expressed with the factor in samples of this tissue

Co-expressed genes (300):
TAS2R3, ZNF136, MTPAP, HMGB3P21, NBR2, NOL9, BTBD10P2, BTBD18, HEATR9, RP11-34P1.1, RP11-333E13.4, RPL7AP65, EXOSC6, ZNF7, TYW5, ZNF789, GCNA, C2orf80, LRIG2, HIF1AN, SPRYD4, ZNF230, ZNF766, AC009967.3, FANCD2OS,
PBOV1, UBE2Q2P2, SPACA7, MYL10, SLFNL1, AGO3, CTD-2245F17.3, AC068044.1, IAPP, KRT8P29, RP11-449H3.1, TOR1AIP2, MILR1, ZNF557, COG8, RPL10AP1, PLCXD1, YIPF4, ANKLE2, DUSP28, MDM4, FBXL20, BTN2A3P, LINC02210, TSSK4,
AC010287.1, NRDE2, RP11-606M12.1, MED28, ZNF445, METTL2B, RPL7AP2, IZUMO1, SETDB2, MSS51, ZNF101, PLA2G2C, RP11-648O15.1, ZNF599, ZBTB25, PCBD2, ATP8A2P2, TSPAN10, SMAD2, XXBAC-BCX105G6.12, HMGB1P39, TRIM59, RP11-444E17.6, OR1AB1P, AC073551.1,
FUT2BP, SRMP2, KLK10, TAS2R31, ZNF419, RP3-408N23.4, CTD-2026D20.3, TNFRSF9, ESCO1, VTI1A, RPP14, IDO2, ING5, OPA3, HSPA8P3, DDX17, RPL30P11, ZNF382, CYRIB, GCM1, RP11-791G16.2, SLC35E3, AL360294.1, VENTXP4, MAGEB10,
C17orf75, AC108925.1, TMC1, GABPB2, GPN2, GMEB1, NDUFB4P8, AC005176.2, RP11-266I3.1, ZNF713, NPAP1P3, RPS20P22, DAPK2, RP11-229P13.2, IRGQ, TVP23C, BPIFB5P, ZNF383, TSLIG1, AC110926.4, NOTO, ARPIN, ZNF431, ARIH1, RP11-849F2.7,
POLR2J3, CHST12, RP5-859M6.1, WDR73, AP5S1, STMND1, LY6G5C, NT5DC3, ZBTB8A, MAST1, ORAI2, ZNF283, THAP6, ETF1P2, EMC3-AS1, PEX26, RP11-347J14.4, RP11-430G17.1, EIF3EP2, ITGB1BP2, PNLIPP1, ART3, CA5A, TM2D1, VHLL,
MPV17L, DZANK1, TRAPPC2, ARHGAP42P5, C9orf85, HSH2D, DPH6, SCAND2P, NEK9, MTCO1P15, RP13-638C3.6, GP1BA, CTD-2540L5.9, RP11-9E13.4, UBE2L5, CTD-2522E6.4, SLC60A2, CYB561A3, RP11-430C7.2, VTI1BP4, RP11-63K6.1, TERB2, GATD1, GNAI3, POMT2,
RP11-395P16.1, ARIH2, MARCHF9, FTLP10, ZNF829, BRCA1, TMPRSS7, ZNF587, ITGA2B, PRDX3P2, ZNF891, AMD1P4, RPL7L1, RSPH10B2, KCNJ14, CABP4, RBM23, PCDH11X, ZNF763, TRIM72, DNM1P38, PSPN, CHRNA5, RP11-452G18.1, KCNRG,
NCBP3, C3orf70, RP11-44D5.1, RPL15P4, TRIM73, SAR1B, SPATA21, LY6G5B, KRABD2, UBE2V2, TRAF3IP2, IL40, AP006285.1, AP006285.2, HSCB, HERC2, KLHDC4, PRR27, SPATA31C1, COX6B2, AC006509.7, DDX43P1, FCAR, METTL6, PROSER3,
AOC2, ARHGAP42P4, PROX2, RPL21P121, STKLD1, PMCHL1, MRLN, FAM177A1, TMEM67, TCEANC, ZNF8, RP11-111F16.2, GP6, PPP1R27, DFFB, RP11-109N23.5, MAPKAPK5, ZNF639, DCAF4L1, YWHAQP5, METTL16, RP4-675G8.3, FBXO43, TRPC5, EPHA10,
RP3-522J7.5, SAMD11P1, RP11-365D23.2, SNRPD1, AC074019.2, LAT2, ZNF714, C15orf40, RP11-820K3.3, RP11-1016B18.1, RBM28, RP11-58A11.2, TRAPPC5, DPY19L4, GEMIN6, RP11-10G12.2, PDILT, DPPA2P2, PUS1, CICP23, AC111200.2, SLC10A5P1, AP1M1, BCLAF3, PSMG4,
ZNF70, RPS6KB1, RP11-226E21.4, RP11-1348G14.1, AC007325.1, SUZ12P1, ARL5C, NIPA2P4, LA16C-431H6.6, THUMPD3, TMEM68, SSU72, AC013474.4, BCAS4, CTBP2P2, RPS18P13, AL353898.1, DNAJC5B, RP3-509I19.6, CENATAC, NUP43, APOBEC3A, ST3GAL2, AC092933.4, RABGGTB
